# Early-onset combined immunodeficiency with low Ig due to dominant negative IKAROS mutation

Organism: Homo sapiens
Source: Orphanet rare diseases and associated genes

Associated genes (1):
- IKZF1 (IKAROS family zinc finger 1): disease-causing germline mutation(s), PMID:35087518 PMID:36433803

Identifier: ORPHA:697414
Parent terms: is a Inherited hematologic cancer-predisposing syndrome; is a Combined immunodeficiency with low immunoglobulins and normal B cells
